# Compton-North congenital myopathy

Organism: Drosophila melanogaster
Source: Alliance of Genome Resources disease annotations
Evidence codes: IEA electronic annotation

A congenital myopathy that has material basis in homozygous mutation in the CNTN1 gene on chromosome 12q12 and that is characterized antenatally, by fetal akinesia, intrauterine growth restriction and polyhydramnios, and, following birth, by severe neonatal hypotonia, severe generalized skeletal, bulbar and respiratory muscle weakness, multiple flexion contractures, and normal creatine kinase serum levels.

Associated genes (1):
- Cont (Contactin): implicated via orthology, IEA based on CNTN1 (Hsa), Cntn1 (Mmu)

Identifier: DOID:0080101
Synonyms: CMYO12; CMYP12; CNTN1-RELATED CONDITION; congenital myopathy 12; MYPCN
Parent terms: is a autosomal recessive disease; is a physical disorder; is a congenital myopathy; is a congenital myasthenic syndrome
